Gene set: preoptic region, left
Species: Homo sapiens
Database: Harmonizome dataset Allen Brain Atlas Adult Human Brain Tissue Gene Expression Profiles
Set type: tissue
Association: gene-tissue associations by differential expression of gene across tissues
Measurement: gene expression by microarray

High expression (1360):
SLC22A17, PABPC1L2A, PCDH17, GREB1, GAD2, LIN28B, CTHRC1, MYH7, DLX1, TMEM114, PCTP, DLX2, MYL7, MAGEL2, CITED4, TCEAL3, ANKRD55, PABPC1L2B, NAP1L3, EID1, RIMBP3, CD200, DIRAS3, CUL4B, PANX3,
OC90, PCSK1N, DTD1, HES5, SLC7A3, PEG3, CT45A1, CYP4Z1, B3GNT1, PNMA5, TCEAL5, NDN, TRO, CT45A3, FAM133A, MRPS26, FAM169A, ZNF280A, AHI1, LOC150519, FNDC3A, ZFHX4-AS1, TRAPPC3L, MEAF6, SPRR2G,
TP53BP1, HS6ST2, HENMT1, RNGTT, TERF2IP, ISYNA1, XPR1, SGSM1, CYP4Z2P, KBTBD6, BLCAP, PGR, ZNF280B, NKRF, WNT4, N4BP2, BUB3, TBL1Y, SGSH, PNOC, TMEM196, TCEAL2, EID2B, NUDT10, TMEM130,
ZFHX4, SLC35B4, AEN, SHFL, SCML4, MAGEH1, MAGED2, NOP56, ZCCHC18, C1QTNF9B, AGPAT2, UBR1, CENPVL1, CALY, HACD3, LONRF2, ZNF275, C22orf42, GPRASP2, PODXL2, DDX24, PJA1, TMEM248, GNG8, ANKFN1,
IGSF1, RWDD2A, RAE1, BAIAP3, KCNE2, TCEAL4, MAGED4B, DGKK, SLC25A36, OXTR, MBLAC2, TNFAIP2, CEP41, ZFHX3, CLIC5, PGAP1, FNDC9, RADX, ARHGAP36, WDR6, ZNF597, VAX1, USP11, RNF25, LIN7B,
ZMYM3, MKRN1, TSPYL2, AIFM2, POU2F2, MORN4, GORAB, ZNF215, ZNF540, STK32B, FBXO6, DRC1, CADM1, C17orf67, USP51, PTGER3, SHC2, RPAIN, SLC26A8, NAP1L5, ZCCHC12, PEX39, AKIP1, BRCC3, ACTA1,
AVP, ADAMTS7, OXT, LOC728392, MEST, TRAP1, B3GALNT1, SYT10, GAA, RCN2, HGSNAT, SPINT2, RALYL, VWA5A, ZNF490, NUDT17, TLE6, KLHL35, IMPACT, LOC375196, FAM117B, GHR, GAL, L3MBTL3, MAGED1,
CHRDL2, CRELD2, FLJ40288, SMARCD3, CXXC4, POTED, PUM1, CDH4, H1-1, GSPT2, AIG1, HSDL1, PTDSS1, SCAPER, MRPL32, NAGS, SRSF12, SCN7A, PTGDR, NDST4, PRDM12, SCGN, SIMC1, OR4N3P, BRINP3,
XXYLT1, MC3R, TXNRD3, UBE2Q2P1, TSPYL5, PEG10, NTS, ZNF518B, ZNF10, RUNDC3B, PTOV1, MPHOSPH8, SIX6, ORMDL1, AIRE, PTGFR, DPP7, POTEI, ATG9B, TSPYL4, BET1, SLC26A11, TMEM91, CALCR, SFXN1,
LOC390705, PACRG, STK32A, ZSCAN1, GABRB1, PHF13, SOX11, GNAS, ZNF483, SLC25A14, WDR82, CT45A6, USP27X, TMEM74B, RD3, PLD3, MORF4L2, MOV10, TSPAN33, FUCA1, CDC25A, KIF26B, OCA2, SHISAL2A, DGUOK,
DNAH14, LKAAEAR1, INSM2, E2F6, SWT1, TBL1X, BTG3, GOLM1, PROC, CCT5, RAB9B, UNC119, ZDBF2, FCHSD2, NECAP1, UNC119B, DCP1B, TUFT1, TUBB, CFAP91, TRIM25, SCN3A, RAD17, HMGN4, NOPCHAP1,
RIOX1, MLLT1, CDH2, ZKSCAN2, G3BP2, SRP72, DIAPH1, ITM2C, ODAD4, TCTN2, CLTRN, SENP8, DZANK1, CYP4X1, GADD45GIP1, CSMD3, NEXMIF, ZNF607, DOLK, SNU13, CITED1, PSMG1, VWCE, BEX5, DKC1,
FGF13, TAOK3, LSM10, GALNT16, DCX, SLC27A2, ZNF331, PCYOX1, MARCHF6, QPCTL, KRABD4, LORICRIN, MAEA, PCSK4, ZNF512, CFC1, SETD4, CPNE2, ARSL, SLC1A4, NGB, NAT10, IFT140, NME9, HMGN5,
ZNF826P, ZMYM1, ELP2, FAM114A2, TUSC3, CASD1, UBAP1L, FUBP1, SLC38A8, THSD7B, FSIP1, CRHBP, INSL5, GABRQ, LOC100132147, CNGA3, AHCY, TMEM263, GAD1, NSUN7, TUBB8, B4GALT7, SLC41A2, DLK1, BEX4,
UQCC6, TFPI2, TMEM17, L3MBTL1, CAPN12, DDX25, LSM12, TMX4, SARNP, ELAC1, SLC5A3, PSMB1, SMAD2, ANKRD17, PLXNC1, PPP2R5E, LRFN5, BPHL, EIF4E, CYB561, ZNF585B, PHF1, ODC1, DHX57, SCN9A,
TRH, COPS6, CSTF3, PPP2R3B, TMEM35A, NUS1, SCN5A, PBX4, LPA, ZBED10P, CRIM1, PLD6, PNMA2, GET1, GABRA3, RNF180, SPIN4, SORCS3, DDOST, CRYGA, ZFP28, KATNAL1, FNDC10, ADNP, ZFP37,
SIVA1, DYNC2I2, EGFL6, SIM1, DLX5, RTL9, TBC1D14, ASIC2, KLHL15, DLX6, TPST1, PNPLA4, TRDN, GPRASP1, SNRPD1, EIF3J-DT, TMEM39B, SLC25A21, MAPK1IP1L, TRAPPC4, NALF2, GABRE, LOC100128108, PCDH15, GPRASP3,
ZFP90, MYOZ2, CLVS1, ZNF735, LINGO2, WNK3, VPS39, LINC00467, CHPF2, LRRC36, LRCH2, SLC30A10, ZNF658, FMO2, TAC3, LOC646548, TUBGCP3, DCAF4, MTRFR, PRKACB, NUDT11, ABCB6, N4BP1, ZCCHC7, CMBL,
TMEM222, ISL1, HSFY1, CFAP61, TMED8, ZFR2, PABIR3, ZNF568, PYGO2, USP13, NPAT, LPCAT1, GLT8D1, ENDOV, BAALC-AS2, AK8, CCDC74A, ASS1, CTXN2, GSTP1, SMG8, ZCCHC3, TUBBP6, ANKRD20A7P, SNX4,
RTP1, NHS, SLITRK6, NPHP1, MIR137HG, IFT81, NRP2, H4C16, DNAAF4, GPR143, RTF1, ZSCAN18, PREPL, KIF22, FRMD3, TCEAL6, RAB40A, SLC32A1, KLHDC8B, LRRC37A3, FBXL2, SPICE1, KLLN, SCARF2, MRPL57,
TCEAL1, NOL4, CBX1, GABRG3, SLC9A7, LNP1, UBE2N, TMEM100, ODF2L, NBN, LOC728100, UNC5D, ECEL1, LOXL1, CATSPER3, ANKRD36BP1, GPR176, EMC7, SDHAF4, TP53RK, EYA2, CFAP47, RPP21, SMCO4, RRAGB,
GRM7, RCN3, OTP, AFAP1-AS1, CALHM6, SUN3, F2RL2, PODNL1, MRPS6, GAPVD1, TM2D3, PRMT2, TXNDC5, MYL6B, DHRS12, PKIA, FTO, SHISA5, CTH, COPRS, MRPL17, ZSCAN2, IGFN1, LRRC17, PNMA8B,
TTC23L, ASPG, MTREX, ZMYND10, VPS28, SYMPK, ATXN3, NXF2, ZMYND12, SCARNA17, KCNJ5, GPR45, LOC729409, GHRH, PRRT4, CDO1, CCDC181, DNAI7, HTATSF1, PTGER4, CPAMD8, C16orf82, MSANTD1, TMA7, NINJ1,
LOC729973, TMEM106B, TAF1A, MARCHF1, SPMIP8, CCNC, ANKRD36BP2, TRIM66, MMGT1, MSRB2, MIA, MBNL3, MINAR2, NAA30, SAMTOR, SCFD1, NEK4, PSMB4, GDPD2, COL9A1, DLEC1, NLGN1, CCDC74B, TTC29, FANCL,
MAMLD1, HEYL, PIANP, DLL3, CCNQ, SPDYE2, PAPOLG, PRMT1, NPRL2, SCG2, RGS22, USP10, C22orf23, PLPPR3, UGDH, DNAJA4, GLRA2, RYR1, MID2, SMPD4, CFAP70, TEAD1, ITGA3, ZNF585A, DZIP3,
MESD, PNMA8A, SRP19, SPATA4, EFNB3, WDR75, DRC3, TRMT112, ZXDA, CMTR1, SPATA33, ACOX1, TRPC6, GLB1L, KIF4A, PPIL4, DNALI1, TPTE2P6, KCNK17, TMEM255A, FRRS1L, EBAG9, PENK, CDRT4, LOC100130256,
UTP25, GABRG1, LMAN1, MORN5, PTPRG, PTS, PARN, OCRL, ELAVL1, DAAM1, PTPRO, NXF5, PJA2, METTL5, SCGB3A1, QRFPR, LY6H, EEF1AKMT1, CHODL, TEKT2, LOC642929, NANOS1, MARVELD1, YWHAQ, RGS9,
PABPC1L, SOWAHC, PEX11A, ACO1, OR3A2, PAK1IP1, CCDC71L, SPA17, LINC00310, RAI1, IL13RA2, RFK, BSCL2, NUDT21, TMEM31, PTK7, MIA3, ATP5IF1, ADCYAP1R1, FBXL21P, MRPS35, RPS6KA6, SEZ6L2, TBC1D32, TRMT112P6,
TPH1, DDX10P2, CXCL2, PRMT6, SCAMP1, CDCA7, ZNF676, GPR149, DCC, LOC100272217, SAYSD1, PITHD1, PLRG1, FAM216A, TEX26, SPACA9, DCDC1, CCDC39, TAS2R9, SLX4IP, WDR35, CSNK1G3, GTPBP4, CFAP184, ZCCHC17,
AP1S2, GPR6, FABP1, TRIM27, MRPL34, KIAA0825, SAXO2, BCLAF1, RAD1, NTAQ1, SPIN2B, LOC100289361, ZNF717, NRSN1, CTSK, CNR1, SAR1A, DNAJB9, DCDC2, NBDY, ARHGAP18, COL7A1, IL18R1, CHID1, ARID4A,
ZNF527, USP24, PDLIM4, PTGES, ISOC1, ADAMTS9, TSG101, FABP5P3, TRPC1, PSMD5, CRYGD, SYTL4, TSEN34, RHBDD2, MBOAT7, LRP2BP, AK7, NDUFC1, XRCC6, RXYLT1, RBBP8, DNAAF1, TTC8, ERICH5, LPIN2,
UBC, HMGCLL1, GEMIN4, GOLM2, FZD5, SARAF, HMGB1P1, PABPC4L, ACOT12, DCPH1, SLC71A1, WDR36, IQUB, ARL4C, GSTM3, DGCR2, NR2F2, ZNF185, SLC7A4, BRI3, OLA1, SOX1, NPY2R, EPHA10, DACH2,
EDEM3, RSPH1, GLOD4, ANKRD20A5P, CFAP300, MAFF, ST8SIA4, SOX2, POGLUT1, KPNA2, FAM120B, NALF1, AASDHPPT, UBE2S, MGC2889, PBRM1, AMIGO3, TBX19, TMEM9, POM121B, MAN2B2, HSPA13, TMEM181, AMPD2, SLC25A21-AS1,
RAB2A, CCDC28A, STAT5A, LOC79160, YKT6, CD247, ZNF711, TDRD12, PCDH11Y, USP30, CCNDBP1, ZMYM4, WDR27, CANT1, CCDC191, QNG1, MESP1, ANKRD54, DGCR6L, NAA35, RELCH, RGS16, TLE4, ABCF3, CEACAM4,
EPCAM, SPMIP5, AVPR1A, CTPS1, SNRPF, NIPSNAP3B, CEP290, F8A1, MIPEP, ZBTB33, INO80C, RABGEF1, LINC00479, ZNF25, ATAD2, CYP2C8, INSM1, ADGRG2, AMMECR1, PRY2, TMEM14A, GEMIN5, URB1-DT, KRAS, PANX1,
PRRG3, C17orf107, DAP3, EIF2AK2, RPP38, GFPT1, TMEM67, NUB1, NAALAD2, SHLD2, C6orf52, PRMT9, ARHGEF17, PAM, DNAH5, DEUP1, AKAP7, ATPSCKMT, ALDH5A1, INTS14, RBP4, GREB1L, LOX, SAXO6, MGAT4C,
GLI2, LSAMP, RNF114, SLC9A6, ASIC1, SLC25A5-AS1, DCUN1D4, PPP1R42, SDC2, PTBP3, CCDC170, GRPR, VPS37D, FAM174B, GRIP1, EFHC2, INPP5F, HDC, G3BP1, EGFEM1P, ERBB4, NAGK, FKTN, PSMD10, XK,
PNPLA5, KCTD10, FGFBP3, BCAS2, SREK1, BBS4, VCP, CDS2, KCNIP1, SPIN2A, DGCR6, MRPL30, MYF6, TMEFF2, B4GALNT4, KLF8, SRBD1, VDR, FKBP11, ZNF280C, ATP13A2, WDR19, KLHL11, IL27RA, ZYG11B,
SMIM10L2A, STEEP1, TXLNG, PCDH18, MUM1, RAN, LOC100132831, BHMT2, UCP2, BOD1, NUP58, PARG, RNF128, CREB3, SEMA3A, ETNK1, HSPA5, TIGD7, SSR4, THEM4, MAK16, ABAT, DMRTC1, BPNT2, TMTC1,
SIX3, RUBCN, ANKRD20A13P, M1AP, PIWIL2, TMEM106C, ZNF75D, SUPT16H, TNS3, LOC155060, IFT70A, DPYSL3, NEIL2, DMKN, VANGL2, GOLGA8J, TRPC4, CNOT7, ROR2, SEC23IP, NAA38, GNG4, SMC6, DYNC2H1, GNG10,
MISO1, TEX9, CCDC6, LINC00937, CCDC126, PCGF5, RANGRF, SCAND1, KLHDC10, C9orf78, LRRC24, FGF2, CIBAR2, ANKRD20A3P, CHUK, ALOX12P2, SDHAF2, NDUFAF2, DRC12, PNMA3, GRIK1, DPH5, TRIM24, PSME2, FAM161A,
QPCT, DNAJC25-GNG10, NUCB2, APOE, POFUT2, CFAP92, PATZ1, MSMP, MARCHF11, LOC728024, SRSF5, WDR1, FABP5, OR4N2, NSG1, DHX36, ADAR, UTP11, STXBP4, CAPS2, SUSD1, AKAP14, DPY19L2P4, LGALS7, UBXN8,
NRP1, ELAPOR1, ZNF594, TMEM41A, MCFD2, YIPF5, AZI2, BRF1, SAMD5, AP3M2, TSN, RCL1, VGF, SLC25A17, IQCK, GABRG2, DKK2, DRC11, COPB2, PPIL1, NPY1R, MAP6, TAF9B, ERO1A, HTR2C,
UBXN10, EIF3M, DNAJC24, MPHOSPH6, KCNH6, SOHLH2, PRKG1, KLHL41, ALKBH8, POLR1F, PCSK5, PSEN2, STAT5B, THAP4, USP20, TIMCC, MEIOB, CEP83-DT, TRAM1L1, CARTPT, GNG2, CMTM1, SYNRG, ADCY3, RND3,
CELF6, MMUT, RNF216, ZNF613, CPO, FBXO21, TEX38, SARDH, ZNF114, POGLUT3, DNAJC8, COCH, MOSPD3, SUSD2, TMEM237, RSPH9, TUBB4B, LOC441052, CROCCP3, MAP2, PMCH, HCFC2, JRKL, UNG, GPC3,
TSPYL3, ADCY6, SRP14, UBFD1, ZNF223, DHDH, SELENOM, HDGFL3, DCHS1, PSMG4, DTNBP1, LINC02880, ANKRD7, CCDC169, DRC2, DDC, PCBD1, HSD17B7, ANKRD42, FBXO43, LOC100132306, PALS1, SAMD3, UCA1, DHRS2,
ADH5, ECE2, CFAP251, WEE2-AS1, MCUB, SLC61A1, CAPSL, BLOC1S6, SLC50A1, TMED1, ILF3-DT, AKIRIN1, FLJ38379, HSPA4L, KIF27, SPAG5, SELENOF, TOR3A, M6PR, FAM91A1, LMAN2L, LGALS7B, KIAA0586, GHDC, ZCCHC10,
CCDC196, ASNSD1, CBX5, PGRMC2, GLRA3, CLEC18B, CFAP298, NLRP2, LRRC55, ZC3HC1, PCOLCE2, SYS1, CETN2, TIGD1, TTPAL, UBE2Q1, RNF149, TMEM42, NMB, TRIM61, LOC642852, CEP20, RGS2, TSPAN19, LRRC34,
NAP1L6P, NT5C3A, RAB3B, CCNT2, TTC14, DZIP1, NNAT, SLC22A4, KIF7, ZPR1, CFAP126, LOC150776, CCDC7, CFD, SLC6A11, SERHL, PEMT, EEF1A1P24, SFTPD, NSG2, BTF3L4, FNBP1L, EFNB1, OPRM1, CWC15,
NT5C2, DARS1, TSHZ2, ANKS3, OPRK1, ZNF529, STRAP, OVCH1, AFDN, CACNA2D2, LOC732272, WDR48, BIRC3, RPAP3, PCDH11X, CD36, SAMD13, SYNGR3, ARMC2, GMDS, NDFIP1, HYOU1, GLRX5, EIF4EBP1, SSR1,
ADGRL3, SSRP1, KLHL1, LCMT2, ANKRD6, ACHE, UBR2, TTC38, NOVA1, C11orf96, NSMCE3, WDR3, TCF25, TBPL1, STMN2, FAM151A, FAIM, LRRIQ1, RIOK1, IFT56, ABHD14A, GPX1P1, SHOC2, EFHB, CFAP69,
RALGPS2, OR13C5, CHIC2, TMEM214, BCL3, GXYLT1, CEPT1, ETFBKMT, RMI1, ZNF319, RTL8C, THUMPD1, ARAP1, CPLANE2, CSRNP3, NECTIN2, ERICH2, ZNF473, ATP2C2, CHRM5, CFAP44, CHMP7, CD274, LINC00623, CFAP43,
PLSCR4, CDHR2, SRPRB, SOX4, TMTC3, APOL6, RRN3, SUCO, INTS2, STARD3NL, PTPRJ, NR0B1, CYLD, NPDC1, POLI, PPAT, MYO7A, CFAP36, FARSB, GLG1, IQCH, ZC3HAV1L, TCEAL7, GCH1, OR5M9,
LRRN3, NPB, EPHA5-AS1, ANKRD20A9P, C5, CDC14A, GALNT10, GTF2B, ZBED8L, ALK, FHAD1, AMIGO2, PEX3, NUDT15, ME1, FANK1, DNAH6, IL34, ZNF33B, TMEM47, SUSD4, MRPS9, TIGD4, MAP10, THNSL2,
DENND6B, PIERCE1, P4HA2, MLH3, COX7A2L, ING5, RSPRY1, MST1P2, TMIE, NSD3

Low expression (259):
GMCL2 IGF1 MYH9 URM1 NUDT1 TMEM134 HBM SEC14L5 RDH5 CHCHD7 PLAG1 ZNF488 UBE2G1 USP2 RNF5P1 TMEM256 PIAS4 PRSS21 HSPB6 ANP32AP1 INO80D THTPA IVNS1ABP PAX5 SACK1H
AZGP1 ZNF536 REEP6 MTIF3 GPC2 EME1 BRMS1 R3HCC1 CCDC185 FAM53B ESRRG FGFR2 HSD11B1 LOXL2 HFE KLF9 MED11 PACSIN3 RWDD1 ADO EPHB3 EIF1P3 LIPA GJB1 GPD1
TNFRSF10A TMEM97 SESTD1 SLC11A1 FOXP1 SERTAD2 MAP3K11 SUN2 SPRY2 KIFBP CORO2B HHATL ADAMTS13 PARP1 CNPY4 KDM7A-DT NCK2 ABHD17B FTH1P14 PEDS1 OR6W1P TBC1D10B SLC44A1 RTN4RL1 WDR45
CACTIN MAZ PCSK6 ARHGEF2 C6orf120 SPSB4 SCARA5 IGFLR1 MPC1 HPN HOXC12 MRGPRF SLC25A16 DEFB1 SDHC TMEM51 TFR2 MST1R RAPGEF5 ANXA4 TP53TG5 ZC3H12D MYO1D GPER1 EXT1
GTF3A CNKSR3 KRTAP2-3 SEMA7A IDI2 ZNF548 ENO3 ZG16B COBL TRAK2 TMEM143 RBP5 CDCA8 GDE1 RETSAT ZNF101 CCDC61 FAM131B MAP7 PPP1R16B ITCH ULK2 ZNF524 WNK1 CDC20
ANXA11 FXYD4 LLGL1 ZBTB7A RGCC CENPU IFNA4 BTBD16 UNC5B ARHGAP21 ABHD6 ANP32A SLC34A1 SVEP1 PTMA SLC31A2 FBXO24 CILK1 P2RX7 TBC1D28 ACTN4 FAM180A SPDYE3 SLAIN1 NXPH3
TMIGD2 STYXL1 APH1A COL6A2 C19orf38 CEP152 CYAT1 CTNNA3 KLK2 TFEB AOPEP GABPB2 INO80B FFAR1 SLC24A2 TSPAN15 AHR IKBKG PLPP2 PLEKHH1 PCDHB3 SLC47A1 NHERF1 CDK19 NRROS
RHBDL2 GALNT14 KLF3-AS1 CDKN2A TRAPPC14 KDF1 LAP3 MMACHC POLR2A MMP19 RASSF3 SEPHS1P4 LIN9 DERA LOC100287728 TK1 GPAT2 ITGAV AIF1L OTUD7A HMSD ZBTB47 PROX1 MOB3B RBPMS2
HELB MATN1 NACC1 RTL3 JRK MIR9-3HG C11orf24 RNF44 ESRRA GATB KIF23 ANP32D DBI NUDCD2 TSPAN5 PRDM11 AMOTL2 PPARG FURIN PHACTR3 OIP5-AS1 SLC25A19 ADAMTS4 CDK16 EPN3
SLC30A2 GZMB HAUS5 PPP6C VIL1 TYRO3 CCL4 OR10G2 WIPI1 EIF1AX ARHGAP11A ITGA11 ANKRD40 NEUROD2 ANP32B PLXNB3 PCSK7 ABCA2 GJC1 PAQR4 KRT14 SNAP29 ADAM9 CARD17P COL4A2
FCN3 FEZ1 KIF16B PRDM6 GPANK1 STAP2 LYN SH2D6 TRAPPC6A
